Organism: Homo sapiens
Source: Harmonizome dataset DisGeNET Gene-Disease Associations
Set type: disease
Association: gene-disease associations curated from genetic association studies
Measurement: genetic association by data aggregation from genome-wide association and other genetic association studies

Genes (14):
- ALK (ALK receptor tyrosine kinase)
- BRMS1 (BRMS1 transcriptional repressor and anoikis regulator)
- ELAVL2 (ELAV like RNA binding protein 2)
- GATA3 (GATA binding protein 3)
- HNF4A (hepatocyte nuclear factor 4 alpha)
- IGF1R (insulin like growth factor 1 receptor)
- IGFBP2 (insulin like growth factor binding protein 2)
- NME1 (NME/NM23 nucleoside diphosphate kinase 1)
- NQO1 (NAD(P)H quinone dehydrogenase 1)
- PIP (prolactin induced protein)
- PKLR (pyruvate kinase L/R)
- POMC (proopiomelanocortin)
- SOX10 (SRY-box transcription factor 10)
- TP53 (tumor protein p53)

Gene set: Secondary Malignant Neoplasm Of Female Breast
Link: https://www.disgenet.org/browser/0/1/0/C0346993
